Organism: Drosophila melanogaster
Source: Alliance of Genome Resources disease annotations
Evidence codes: IEA electronic annotation

Associated genes (4):
- Bcat (Branched chain amino acid transaminase): implicated via orthology, IEA based on Bcat2 (Mmu)
- BckdhA (Branched chain keto acid dehydrogenase E1 subunit alpha): implicated via orthology, IEA based on BCKDHA (Hsa) | implicated, CEA (TI{CRIMIC.TG4.2}Bckdha<CR70145-TG4.2>) PMID:38416643
- BckdhB (Branched chain keto acid dehydrogenase E1 subunit beta): implicated via orthology, IEA based on BCKDHB (Hsa)
- Dbct (Dihydrolipoamide branched chain transacylase E2): implicated, CEA (TI{TI}Dbct<Δ>) PMID:32680850; CEA (P{KK102355}unspecified) PMID:32680850; CEA (TI{CRIMIC.TG4.0}Dbct<CR70199-TG4.0>) PMID:38416643 | implicated via orthology, IEA based on dbt (Dre)

Disease: maple syrup urine disease
An organic acidemia that is caused by a deficiency of decarboxylase leading to high concentrations of valine, leucine, isoleucine, and alloisoleucine in the blood, urine, and cerebrospinal fluid and characterized by an odor of maple syrup to the urine, vomiting, hypertonicity, severe mental retardation, seizures, and eventually death unless the condition is treated with dietary measures.
Identifier: DOID:9269
Synonyms: BCKD deficiency; branched chain alpha keto acid dehydrogenase deficiency; Branched Chain Ketoaciduria; Branched-Chain Ketoacidurias; Classical Maple Syrup Urine Disease; Classic Maple Syrup Urine Disease
Parent terms: is a organic acidemia; is a Metabolic Brain Diseases, Inborn; is a amino acid metabolic disorder
Child terms with annotated genes: maple syrup urine disease type IA (1); maple syrup urine disease type IB (1); maple syrup urine disease type II (1)
